NaV1.7 inhibitor-1
Homo sapiens, Probes & Drugs

Targets (7):
- CYP2C9 (cytochrome P450 family 2 subfamily C member 9): biochemical pActivity 5.21
- SCN8A (sodium voltage-gated channel alpha subunit 8): biochemical pActivity 7.42; cellular pActivity 7.42
- SCN2A (sodium voltage-gated channel alpha subunit 2): biochemical pActivity 8.7; cellular pActivity 8.7
- SCN5A (sodium voltage-gated channel alpha subunit 5): biochemical pActivity 7.3; cellular pActivity 7.3
- SCN1A (sodium voltage-gated channel alpha subunit 1): biochemical pActivity 8.22; cellular pActivity 8.22
- SCN9A (sodium voltage-gated channel alpha subunit 9): biochemical pActivity 8.52; cellular pActivity 8.4
- SCN7A (sodium voltage-gated channel alpha subunit 7): cellular pActivity 9.22
